hcn
Homo sapiens, Harmonizome dataset GeneRIF Biological Term Annotations

Set type: biological term
Association: gene-biological term associations from literature-supported statements describing functions of genes
Measurement: association by literature curation

Genes (7):
ADRB2 HCN1 HCN2 HCN3 HCN4 PEX5L PTPRA
